Elevated expression in Hepatocytes (cell type) (part 1 of 2)
Homo sapiens, Human Protein Atlas

Genes (905):
- ASPDH: (cell type enriched, 175.3 nCPM)
- ABCB11: (group enriched, 309.0 nCPM)
- F10: (cell type enhanced, 234.7 nCPM)
- SLC2A4RG: (cell type enhanced, 142.3 nCPM)
- PRDX6: (cell type enhanced, 1373.6 nCPM)
- TSKU: (cell type enriched, 673.8 nCPM)
- ZNF593: (cell type enhanced, 234.9 nCPM)
- AR: (cell type enhanced, 420.6 nCPM)
- FOXA2: (cell type enhanced, 76.7 nCPM)
- SLC22A25: (cell type enriched, 120.4 nCPM)
- SYVN1: (cell type enhanced, 90.2 nCPM)
- GCHFR: (cell type enhanced, 918.7 nCPM)
- AGXT2: (group enriched, 132.9 nCPM)
- UGT3A1 (UDP glycosyltransferase family 3 member A1): (cell type enhanced, 86.6 nCPM)
- GSTO1: (cell type enhanced, 743.4 nCPM)
- PCTP (phosphatidylcholine transfer protein): (cell type enhanced, 101.2 nCPM)
- AKR7L: (cell type enhanced, 17.3 nCPM)
- MOCS1: (cell type enhanced, 48.9 nCPM)
- MOGAT2: (cell type enhanced, 100.4 nCPM)
- COA3: (cell type enhanced, 413.5 nCPM)
- INHBC: (cell type enriched, 44.9 nCPM)
- NMT2: (cell type enhanced, 193.6 nCPM)
- ARSD (arylsulfatase D): (cell type enhanced, 149.4 nCPM)
- APOC3: (cell type enriched, 97065.8 nCPM)
- COASY: (cell type enhanced, 115.0 nCPM)
- TTR: (group enriched, 31024.8 nCPM)
- NNMT: (cell type enhanced, 4376.1 nCPM)
- RXRA: (cell type enhanced, 248.8 nCPM)
- ZNF780A: (cell type enhanced, 25.4 nCPM)
- CFHR3: (cell type enhanced, 1.1 nCPM)
- AKR1C2: (cell type enhanced, 561.7 nCPM)
- TFPI: (cell type enhanced, 593.6 nCPM)
- NPC1L1: (cell type enhanced, 43.9 nCPM)
- COXFA4: (cell type enhanced, 2068.7 nCPM)
- LOC114841035: (cell type enhanced, 5.2 nCPM)
- TRAM2: (cell type enhanced, 88.9 nCPM)
- PNPLA3: (cell type enhanced, 172.4 nCPM)
- NIT2: (cell type enhanced, 220.2 nCPM)
- HSD17B10: (cell type enhanced, 513.5 nCPM)
- GMNC: (cell type enhanced, 17.8 nCPM)
- ABCG8 (ATP binding cassette subfamily G member 8): (group enriched, 134.8 nCPM)
- PC: (cell type enhanced, 250.1 nCPM)
- C4BPA: (cell type enhanced, 1056.8 nCPM)
- NMT1: (cell type enhanced, 424.3 nCPM)
- NUDT7: (cell type enhanced, 53.0 nCPM)
- ENSG00000284057: (cell type enhanced, 47.6 nCPM)
- CHURC1: (cell type enhanced, 120.4 nCPM)
- ORM2: (cell type enriched, 12409.0 nCPM)
- ERAS: (cell type enhanced, 1.4 nCPM)
- PGRMC1 (progesterone receptor membrane component 1): (cell type enhanced, 523.0 nCPM)
- ATP5MK: (cell type enhanced, 2167.6 nCPM)
- SULT2A1: (cell type enriched, 2000.0 nCPM)
- HNF4A: (cell type enhanced, 281.9 nCPM)
- RGN: (cell type enhanced, 280.0 nCPM)
- SLC17A2: (cell type enriched, 41.7 nCPM)
- PXDC1: (cell type enhanced, 84.2 nCPM)
- MROH2A: (cell type enhanced, 2.6 nCPM)
- SERPINA7: (cell type enriched, 169.4 nCPM)
- GSTA1: (cell type enhanced, 1378.2 nCPM)
- ALDH6A1: (cell type enhanced, 630.8 nCPM)
- APOC4-APOC2: (cell type enriched, 168.0 nCPM)
- ENPP1: (cell type enhanced, 216.8 nCPM)
- INSIG1: (cell type enhanced, 687.0 nCPM)
- ATOH7: (cell type enhanced, 1.6 nCPM)
- PTMS: (cell type enhanced, 742.8 nCPM)
- ITIH3: (cell type enriched, 953.7 nCPM)
- ACAT1: (cell type enhanced, 804.5 nCPM)
- MRPS17: (cell type enhanced, 10.8 nCPM)
- PDZK1: (cell type enhanced, 63.3 nCPM)
- VAMP5: (cell type enhanced, 231.7 nCPM)
- SELENBP1: (cell type enhanced, 591.4 nCPM)
- NNT: (cell type enhanced, 425.4 nCPM)
- NHERF2: (cell type enhanced, 250.6 nCPM)
- DHCR24: (cell type enhanced, 1036.7 nCPM)
- MRPL55: (cell type enhanced, 320.1 nCPM)
- TIGD2: (cell type enhanced, 23.7 nCPM)
- RASGEF1B: (cell type enhanced, 1070.7 nCPM)
- CEBPA: (cell type enhanced, 110.7 nCPM)
- CCS: (cell type enhanced, 194.0 nCPM)
- SLC35D1: (cell type enhanced, 171.1 nCPM)
- GPRC5C: (cell type enhanced, 206.5 nCPM)
- PON3: (cell type enriched, 660.4 nCPM)
- ANGPTL8: (cell type enriched, 109.0 nCPM)
- SGK2: (cell type enhanced, 47.1 nCPM)
- MFSD2A: (cell type enhanced, 354.4 nCPM)
- LRG1: (cell type enhanced, 3.8 nCPM)
- CYP4F2: (group enriched, 153.9 nCPM)
- SLC27A5: (group enriched, 554.8 nCPM)
- ACADS: (cell type enhanced, 241.3 nCPM)
- SAR1B: (cell type enhanced, 334.1 nCPM)
- CHDH: (cell type enhanced, 68.2 nCPM)
- HS3ST3B1 (heparan sulfate-glucosamine 3-sulfotransferase 3B1): (cell type enhanced, 61.1 nCPM)
- TM4SF4 (transmembrane 4 L six family member 4): (cell type enhanced, 890.0 nCPM)
- OGDHL: (cell type enhanced, 60.8 nCPM)
- MT-ND4L: (cell type enhanced, 3652.1 nCPM)
- CFI: (cell type enhanced, 50.1 nCPM)
- ACOX2: (cell type enhanced, 122.9 nCPM)
- SLC67A1: (cell type enhanced, 100.1 nCPM)
- KDM8: (group enriched, 85.3 nCPM)
- MTARC2: (cell type enhanced, 155.3 nCPM)
- APOA1: (group enriched, 33105.7 nCPM)
- ATOX1: (cell type enhanced, 1056.5 nCPM)
- SLC66A2: (cell type enhanced, 247.8 nCPM)
- HSD3B7: (cell type enhanced, 70.7 nCPM)
- FZD5: (cell type enhanced, 65.2 nCPM)
- GLS2: (group enriched, 2.0 nCPM)
- SPRYD4: (cell type enhanced, 149.5 nCPM)
- BCHE (butyrylcholinesterase): (cell type enhanced, 566.3 nCPM)
- CHCHD10: (cell type enhanced, 1706.7 nCPM)
- RHOB: (cell type enhanced, 1696.8 nCPM)
- SLC38A4: (cell type enriched, 536.3 nCPM)
- POLDIP2: (cell type enhanced, 157.0 nCPM)
- ZNHIT1: (cell type enhanced, 988.2 nCPM)
- MLXIPL: (cell type enhanced, 405.4 nCPM)
- PEMT: (cell type enhanced, 271.9 nCPM)
- LRRC3: (cell type enhanced, 34.9 nCPM)
- MT-CO3: (cell type enhanced, 48547.0 nCPM)
- CHP1: (cell type enhanced, 417.9 nCPM)
- PSAT1 (phosphoserine aminotransferase 1): (cell type enhanced, 201.1 nCPM)
- CA5A: (group enriched, 90.5 nCPM)
- NDUFB11: (cell type enhanced, 762.1 nCPM)
- TTC38: (cell type enhanced, 235.1 nCPM)
- UNC5CL: (cell type enhanced, 34.7 nCPM)
- QDPR (quinoid dihydropteridine reductase): (cell type enhanced, 438.0 nCPM)
- ALAS1: (cell type enhanced, 282.3 nCPM)
- CYP1A2: (cell type enriched, 756.3 nCPM)
- MSRB2: (cell type enhanced, 230.9 nCPM)
- HADH: (cell type enhanced, 314.6 nCPM)
- ABCG5 (ATP binding cassette subfamily G member 5): (group enriched, 106.6 nCPM)
- TTPA: (cell type enhanced, 288.9 nCPM)
- A1CF: (cell type enhanced, 814.9 nCPM)
- APOL1: (cell type enhanced, 139.2 nCPM)
- NADK2: (cell type enhanced, 293.9 nCPM)
- SERPINC1: (cell type enriched, 3199.3 nCPM)
- PCSK6 (proprotein convertase subtilisin/kexin type 6): (cell type enhanced, 630.7 nCPM)
- RNASE4: (cell type enhanced, 57.4 nCPM)
- CFHR5: (cell type enriched, 125.4 nCPM)
- STEAP3: (cell type enhanced, 100.5 nCPM)
- MGMT (O-6-methylguanine-DNA methyltransferase): (cell type enhanced, 649.2 nCPM)
- GRHPR: (cell type enriched, 1048.1 nCPM)
- SLC25A20 (solute carrier family 25 member 20): (cell type enhanced, 92.2 nCPM)
- HNF1A: (cell type enhanced, 25.8 nCPM)
- MBL2: (cell type enriched, 297.6 nCPM)
- GCKR: (cell type enriched, 166.3 nCPM)
- ST6GAL1 (ST6 beta-galactoside alpha-2,6-sialyltransferase 1): (cell type enhanced, 694.6 nCPM)
- MRPL14 (mitochondrial ribosomal protein L14): (cell type enhanced, 414.2 nCPM)
- SPR: (cell type enhanced, 69.1 nCPM)
- COX17 (cytochrome c oxidase copper chaperone COX17): (cell type enhanced, 722.1 nCPM)
- SEC62 (SEC62 preprotein translocation factor): (cell type enhanced, 1165.4 nCPM)
- NR1H3: (cell type enhanced, 72.0 nCPM)
- ABHD15: (cell type enhanced, 34.7 nCPM)
- APOE: (cell type enhanced, 9962.2 nCPM)
- TIMM8A: (cell type enhanced, 80.5 nCPM)
- AIFM1: (cell type enhanced, 111.9 nCPM)
- URGCP-MRPS24: (cell type enhanced, 2.2 nCPM)
- CPB2 (carboxypeptidase B2): (cell type enriched, 1723.9 nCPM)
- CYP4F12: (cell type enhanced, 41.6 nCPM)
- OTC (ornithine transcarbamylase): (cell type enhanced, 136.0 nCPM)
- SHROOM1: (cell type enhanced, 86.7 nCPM)
- ADGRG7: (cell type enhanced, 74.2 nCPM)
- MTTP: (group enriched, 326.7 nCPM)
- MPC1: (cell type enhanced, 480.3 nCPM)
- NUDC: (cell type enhanced, 735.4 nCPM)
- MOCOS: (cell type enhanced, 94.0 nCPM)
- IFITM3: (cell type enhanced, 1916.7 nCPM)
- CYP2C18: (cell type enhanced, 3.4 nCPM)
- ADH1B (alcohol dehydrogenase 1B (class I), beta polypeptide): (cell type enriched, 5446.8 nCPM)
- GPR153: (cell type enhanced, 45.2 nCPM)
- BHMT2: (cell type enhanced, 569.6 nCPM)
- CYP4A22: (cell type enriched, 149.6 nCPM)
- SLC25A10: (cell type enhanced, 47.0 nCPM)
- AGTR1: (cell type enhanced, 61.3 nCPM)
- MT2A: (cell type enhanced, 19708.3 nCPM)
- PRG4: (cell type enhanced, 373.8 nCPM)
- NGEF: (cell type enhanced, 50.7 nCPM)
- ASS1: (cell type enhanced, 1156.7 nCPM)
- F11: (cell type enhanced, 133.7 nCPM)
- MGST1 (microsomal glutathione S-transferase 1): (cell type enhanced, 5068.2 nCPM)
- PID1: (cell type enhanced, 690.1 nCPM)
- DEPDC7: (cell type enhanced, 41.2 nCPM)
- UBXN8: (cell type enhanced, 89.2 nCPM)
- GLYCTK: (group enriched, 240.3 nCPM)
- CYP3A4: (group enriched, 3988.6 nCPM)
- MSRB1: (cell type enhanced, 289.9 nCPM)
- FKBP2: (cell type enhanced, 52.7 nCPM)
- IGF1: (cell type enhanced, 305.5 nCPM)
- RBP5: (cell type enriched, 216.7 nCPM)
- SLC17A9: (cell type enhanced, 61.7 nCPM)
- GAMT: (group enriched, 806.0 nCPM)
- ARMC5: (cell type enhanced, 34.6 nCPM)
- APOC4: (cell type enriched, 22.4 nCPM)
- GLYATL1 (glycine-N-acyltransferase like 1): (group enriched, 313.7 nCPM)
- MT1HL1: (cell type enhanced, 1.4 nCPM)
- RGPD3: (cell type enhanced, 15.9 nCPM)
- DBI: (cell type enhanced, 2459.3 nCPM)
- ENSG00000254979: (cell type enhanced, 3.2 nCPM)
- CBR1: (cell type enhanced, 321.1 nCPM)
- GRINA: (cell type enhanced, 227.7 nCPM)
- GALK1: (cell type enhanced, 143.6 nCPM)
- FRRS1: (cell type enhanced, 110.0 nCPM)
- CHRD: (cell type enhanced, 43.4 nCPM)
- SLC22A3: (cell type enhanced, 115.7 nCPM)
- C3: (cell type enhanced, 4896.9 nCPM)
- LPA: (cell type enhanced, 82.0 nCPM)
- C8A: (cell type enriched, 385.0 nCPM)
- ECHDC3: (cell type enhanced, 173.0 nCPM)
- PGM1: (cell type enhanced, 305.8 nCPM)
- NBPF9: (cell type enhanced, 33.9 nCPM)
- ALDH2: (cell type enhanced, 984.1 nCPM)
- SLC46A1: (cell type enhanced, 37.2 nCPM)
- SAA2: (cell type enriched, 15523.7 nCPM)
- MTCH2: (cell type enhanced, 201.1 nCPM)
- SERPINA5: (cell type enhanced, 15.3 nCPM)
- ASGR2: (cell type enriched, 951.2 nCPM)
- MT1F: (cell type enhanced, 1277.2 nCPM)
- LRP1: (cell type enhanced, 236.8 nCPM)
- ACOX1: (cell type enhanced, 433.4 nCPM)
- MRPL57: (cell type enhanced, 552.6 nCPM)
- CREB3L3: (group enriched, 129.5 nCPM)
- SLC25A42: (cell type enhanced, 88.7 nCPM)
- DIO1 (iodothyronine deiodinase 1): (group enriched, 78.1 nCPM)
- MRPS24: (cell type enhanced, 19.2 nCPM)
- IL27: (group enriched, 24.5 nCPM)
- FMO5: (cell type enhanced, 434.2 nCPM)
- HAMP: (cell type enriched, 3806.5 nCPM)
- VWCE: (cell type enhanced, 25.8 nCPM)
- ICAM3: (cell type enhanced, 197.7 nCPM)
- NR5A2: (cell type enhanced, 270.3 nCPM)
- PPP1R16A: (cell type enhanced, 239.1 nCPM)
- CTH: (cell type enhanced, 188.6 nCPM)
- SLC6A12: (cell type enhanced, 38.8 nCPM)
- SLC22A1: (cell type enriched, 1217.8 nCPM)
- SRD5A1: (cell type enhanced, 169.5 nCPM)
- GCDH: (cell type enhanced, 153.5 nCPM)
- CES3: (cell type enhanced, 63.7 nCPM)
- UGT2B7 (UDP glucuronosyltransferase family 2 member B7): (cell type enhanced, 732.9 nCPM)
- ABHD6: (cell type enhanced, 93.1 nCPM)
- OAF: (cell type enhanced, 282.0 nCPM)
- F7: (cell type enriched, 176.5 nCPM)
- PLIN5: (cell type enhanced, 148.8 nCPM)
- ETFB: (cell type enhanced, 1286.2 nCPM)
- MIMS2: (cell type enhanced, 176.2 nCPM)
- EVA1A: (cell type enhanced, 99.1 nCPM)
- TRIM35: (cell type enhanced, 50.3 nCPM)
- PRPS1: (cell type enhanced, 67.3 nCPM)
- DUSP23: (cell type enhanced, 261.4 nCPM)
- NDUFAF8: (cell type enhanced, 305.9 nCPM)
- MASP2: (cell type enhanced, 758.6 nCPM)
- AMDHD1: (group enriched, 186.3 nCPM)
- ZCCHC24: (cell type enhanced, 86.6 nCPM)
- TKFC: (cell type enhanced, 154.0 nCPM)
- TMDD1: (cell type enhanced, 4.5 nCPM)
- CFHR2: (cell type enriched, 1476.1 nCPM)
- F13B: (cell type enriched, 137.0 nCPM)
- PROS1: (cell type enhanced, 460.3 nCPM)
- TMEM37: (cell type enhanced, 218.8 nCPM)
- DNAJC25 (DnaJ heat shock protein family (Hsp40) member C25): (cell type enhanced, 25.9 nCPM)
- KCNJ8: (cell type enhanced, 26.0 nCPM)
- TMEM176A (transmembrane protein 176A): (cell type enhanced, 1030.2 nCPM)
- NR2F6: (cell type enhanced, 176.0 nCPM)
- TIMM10: (cell type enhanced, 231.8 nCPM)
- AGMO: (cell type enhanced, 345.4 nCPM)
- SDC2: (cell type enhanced, 327.5 nCPM)
- SMLR1: (group enriched, 289.1 nCPM)
- SEPSECS: (cell type enhanced, 74.0 nCPM)
- FETUB: (group enriched, 55.6 nCPM)
- MMP15: (cell type enhanced, 43.3 nCPM)
- AADAT: (cell type enhanced, 42.1 nCPM)
- RPP25L: (cell type enhanced, 87.7 nCPM)
- ABHD2: (cell type enhanced, 691.6 nCPM)
- MT1B: (cell type enhanced, 15.3 nCPM)
- MAOB: (cell type enhanced, 394.4 nCPM)
- FN1: (cell type enhanced, 1505.4 nCPM)
- TRIB3: (cell type enhanced, 27.0 nCPM)
- ENPP7: (group enriched, 14.3 nCPM)
- FTCD: (cell type enhanced, 556.1 nCPM)
- ALDH1L1: (cell type enhanced, 1030.6 nCPM)
- MRPL37: (cell type enhanced, 201.2 nCPM)
- CDA: (cell type enhanced, 182.3 nCPM)
- C5: (cell type enriched, 861.1 nCPM)
- FGB: (cell type enriched, 17547.8 nCPM)
- ADGRG6: (cell type enhanced, 292.0 nCPM)
- THPO: (cell type enhanced, 15.1 nCPM)
- SLC35D2: (cell type enhanced, 52.4 nCPM)
- DNPH1: (cell type enhanced, 270.4 nCPM)
- ESPN: (cell type enhanced, 117.3 nCPM)
- SAA2-SAA4 (SAA2-SAA4 readthrough): (cell type enhanced, 230.7 nCPM)
- ABAT: (cell type enhanced, 350.3 nCPM)
- PRODH2: (group enriched, 191.4 nCPM)
- UQCR10: (cell type enhanced, 1502.1 nCPM)
- RCL1: (cell type enhanced, 317.7 nCPM)
- MT1A: (group enriched, 311.9 nCPM)
- ORMDL3: (cell type enhanced, 112.1 nCPM)
- SRD5A2: (cell type enhanced, 43.2 nCPM)
- NTHL1: (cell type enriched, 1087.1 nCPM)
- SLC25A47: (cell type enriched, 350.4 nCPM)
- LEPR: (cell type enhanced, 226.1 nCPM)
- PECR: (cell type enhanced, 135.3 nCPM)
- PANK1: (cell type enhanced, 251.4 nCPM)
- EBNA1BP2: (cell type enhanced, 396.9 nCPM)
- CYB5A: (cell type enhanced, 3986.6 nCPM)
- FCF1: (cell type enhanced, 109.9 nCPM)
- PLA2G12B: (group enriched, 74.0 nCPM)
- GNPNAT1: (cell type enhanced, 126.2 nCPM)
- SLC28A1: (group enriched, 149.8 nCPM)
- ACMSD: (group enriched, 315.2 nCPM)
- CYP3A5: (cell type enhanced, 1064.0 nCPM)
- C6 (complement C6): (cell type enhanced, 581.8 nCPM)
- PEPD: (cell type enhanced, 210.4 nCPM)
- MGST2: (cell type enhanced, 513.1 nCPM)
- MTLN: (cell type enhanced, 270.9 nCPM)
- AZGP1: (cell type enhanced, 5184.7 nCPM)
- SORD: (cell type enhanced, 434.7 nCPM)
- ANG: (cell type enriched, 28.6 nCPM)
- BDH1: (cell type enhanced, 49.5 nCPM)
- GYS2: (cell type enhanced, 8.8 nCPM)
- NQO2: (cell type enhanced, 268.0 nCPM)
- NUDT16: (cell type enhanced, 113.5 nCPM)
- SMPD1: (cell type enhanced, 83.9 nCPM)
- GGH (gamma-glutamyl hydrolase): (cell type enhanced, 214.1 nCPM)
- NHLRC1: (cell type enhanced, 4.5 nCPM)
- FOXA3: (cell type enhanced, 33.8 nCPM)
- IGFBP2: (cell type enhanced, 823.4 nCPM)
- AQP11: (cell type enhanced, 50.0 nCPM)
- HSD11B1 (hydroxysteroid 11-beta dehydrogenase 1): (group enriched, 893.2 nCPM)
- ADH1A: (cell type enriched, 243.2 nCPM)
- PROC: (cell type enriched, 519.6 nCPM)
- FGA: (cell type enriched, 17123.8 nCPM)
- MT1E: (cell type enhanced, 3961.7 nCPM)
- GPT: (cell type enhanced, 250.6 nCPM)
- THRSP: (group enriched, 87.8 nCPM)
- NDUFB2: (cell type enhanced, 1216.3 nCPM)
- MTHFD2L: (cell type enhanced, 247.9 nCPM)
- PCYOX1: (cell type enhanced, 219.7 nCPM)
- ADRA1B (adrenoceptor alpha 1B): (cell type enhanced, 60.7 nCPM)
- PLG: (group enriched, 858.6 nCPM)
- GFRA1: (cell type enhanced, 74.9 nCPM)
- AVPR1A: (cell type enhanced, 73.5 nCPM)
- SLC43A1: (cell type enhanced, 167.6 nCPM)
- DUSP3: (cell type enhanced, 121.3 nCPM)
- HPR: (cell type enriched, 318.2 nCPM)
- SLC17A4: (cell type enhanced, 73.2 nCPM)
- CYP2B6: (cell type enriched, 1059.9 nCPM)
- CA11: (cell type enhanced, 58.2 nCPM)
- CYP3A7-CYP3A51P (CYP3A7-CYP3A51P readthrough): (group enriched, 18.0 nCPM)
- PIPOX: (cell type enhanced, 270.6 nCPM)
- MRPL54: (cell type enhanced, 291.1 nCPM)
- CYP2J2: (cell type enhanced, 69.0 nCPM)
- PROZ: (cell type enriched, 83.0 nCPM)
- SLC22A9: (cell type enriched, 32.8 nCPM)
- RASL10B: (cell type enhanced, 10.0 nCPM)
- COX7B: (cell type enhanced, 1307.7 nCPM)
- DGAT2: (cell type enhanced, 144.6 nCPM)
- CYP8B1: (cell type enriched, 1053.6 nCPM)
- F9: (cell type enriched, 677.2 nCPM)
- HAL: (group enriched, 174.6 nCPM)
- CPT2: (cell type enhanced, 102.4 nCPM)
- DHODH: (cell type enhanced, 147.7 nCPM)
- ECHDC2: (cell type enhanced, 1510.2 nCPM)
- UPB1: (cell type enhanced, 386.8 nCPM)
- CES1: (cell type enhanced, 26.9 nCPM)
- PEX11A (peroxisomal biogenesis factor 11 alpha): (cell type enhanced, 47.9 nCPM)
- TCEA3: (cell type enhanced, 168.0 nCPM)
- BAAT: (cell type enriched, 674.5 nCPM)
- HMGCS2: (cell type enhanced, 1287.8 nCPM)
- MRPL34: (cell type enhanced, 322.6 nCPM)
- APOC1: (cell type enriched, 34885.9 nCPM)
- ABCB4: (cell type enriched, 614.1 nCPM)
- GOLT1A: (cell type enhanced, 163.1 nCPM)
- COX7C (cytochrome c oxidase subunit 7C): (cell type enhanced, 2969.4 nCPM)
- LDHD (lactate dehydrogenase D): (cell type enhanced, 94.7 nCPM)
- ATP5PF: (cell type enhanced, 1869.1 nCPM)
- C8G (complement C8 gamma chain): (cell type enriched, 1125.9 nCPM)
- ALDH1A2: (cell type enhanced, 403.1 nCPM)
- ACOT12: (cell type enhanced, 80.1 nCPM)
- NUDT8: (cell type enhanced, 191.8 nCPM)
- SELENOP: (cell type enhanced, 3668.6 nCPM)
- ACADM: (cell type enhanced, 338.0 nCPM)
- PET100: (cell type enhanced, 484.9 nCPM)
- ENSG00000273171: (cell type enriched, 29.8 nCPM)
- ALDH8A1: (cell type enhanced, 171.6 nCPM)
- MYORG: (cell type enhanced, 59.2 nCPM)
- TMEM14A: (cell type enhanced, 166.0 nCPM)
- AGMAT: (cell type enhanced, 106.3 nCPM)
- MMUT: (cell type enhanced, 148.1 nCPM)
- CYP2C8: (cell type enriched, 2460.9 nCPM)
- GASK1A: (cell type enhanced, 27.7 nCPM)
- SOD1: (cell type enhanced, 3764.4 nCPM)
- ACOT13: (cell type enhanced, 232.6 nCPM)
- APOF (apolipoprotein F): (cell type enriched, 346.5 nCPM)
- GPLD1: (cell type enhanced, 213.5 nCPM)
- TMEM52: (cell type enhanced, 30.7 nCPM)
- CRYL1: (cell type enhanced, 448.7 nCPM)
- NR0B2: (cell type enhanced, 164.4 nCPM)
- SARDH (sarcosine dehydrogenase): (group enriched, 179.5 nCPM)
- PBLD: (cell type enhanced, 270.8 nCPM)
- TMEM256: (cell type enhanced, 355.5 nCPM)
- AADAC: (group enriched, 847.8 nCPM)
- EPHX2 (epoxide hydrolase 2): (cell type enhanced, 166.3 nCPM)
- ITIH1: (cell type enriched, 1290.5 nCPM)
- AKR1D1: (group enriched, 306.0 nCPM)
- FGFR4 (fibroblast growth factor receptor 4): (cell type enhanced, 30.3 nCPM)
- PHAF1: (cell type enhanced, 99.9 nCPM)
- GLUD1: (cell type enhanced, 529.1 nCPM)
- GRB14: (cell type enhanced, 138.2 nCPM)
- RTN4RL2: (cell type enhanced, 19.3 nCPM)
- HAO1: (cell type enriched, 439.2 nCPM)
- ATOH8: (cell type enhanced, 54.9 nCPM)
- SALL1 (spalt like transcription factor 1): (cell type enhanced, 44.7 nCPM)
- ONECUT1: (cell type enhanced, 116.3 nCPM)
- DAO: (group enriched, 53.0 nCPM)
- BHMT: (cell type enhanced, 934.5 nCPM)
- PLIN2: (cell type enhanced, 722.0 nCPM)
- KIF22: (cell type enriched, 682.7 nCPM)
- MRPS33: (cell type enhanced, 249.8 nCPM)
- NR1I3: (cell type enriched, 194.8 nCPM)
- AMACR: (cell type enhanced, 24.7 nCPM)
- COL18A1: (cell type enhanced, 637.6 nCPM)
- EPB41L4B: (cell type enhanced, 226.3 nCPM)
- SEPHS2: (cell type enhanced, 414.0 nCPM)
- STARD5: (cell type enhanced, 25.1 nCPM)
- SLC25A30: (cell type enhanced, 54.6 nCPM)
- SAA1: (cell type enriched, 25740.4 nCPM)
- CLDN14: (cell type enhanced, 34.4 nCPM)
- IL1RAP: (cell type enhanced, 512.1 nCPM)
- HSD17B6: (cell type enriched, 2398.0 nCPM)
- CDO1: (group enriched, 226.3 nCPM)
- CCL16: (cell type enriched, 72.4 nCPM)
- PON1: (cell type enriched, 582.2 nCPM)
- KLC4: (cell type enhanced, 106.0 nCPM)
- ADRA1A: (cell type enhanced, 603.7 nCPM)
- GLTPD2: (group enriched, 168.5 nCPM)
- ITGA1: (cell type enhanced, 214.2 nCPM)
- AASS: (cell type enhanced, 392.2 nCPM)
- APOL2: (cell type enhanced, 76.3 nCPM)
- CYP39A1: (cell type enhanced, 145.0 nCPM)
- PROX1: (cell type enhanced, 424.3 nCPM)
- HEBP2 (heme binding protein 2): (cell type enhanced, 651.8 nCPM)
- TMEM97: (cell type enhanced, 113.1 nCPM)
- HSD17B13: (cell type enhanced, 177.2 nCPM)
- ETNPPL: (cell type enhanced, 34.0 nCPM)
- HSD17B8: (cell type enhanced, 77.9 nCPM)
- SYT7: (cell type enhanced, 84.7 nCPM)
- RARRES2: (cell type enhanced, 2988.4 nCPM)
- NSUN6: (cell type enhanced, 366.9 nCPM)
- APOM: (cell type enriched, 693.8 nCPM)
- SLC26A1: (cell type enhanced, 13.3 nCPM)
- AFMID: (cell type enhanced, 148.4 nCPM)
